Organism: Homo sapiens
Source: Probes & Drugs

Targets (11):
- CACNA1C (calcium voltage-gated channel subunit alpha1 C): cellular pActivity 5.62
- CACNA1G (calcium voltage-gated channel subunit alpha1 G): biochemical pActivity 8.19
- CACNA1H (calcium voltage-gated channel subunit alpha1 H): inhibitor; biochemical pActivity 7.74; cellular pActivity 7.75
- CACNA1I (calcium voltage-gated channel subunit alpha1 I): inhibitor; biochemical pActivity 8.12; cellular pActivity 7.91
- CYP2B6 (cytochrome P450 family 2 subfamily B member 6): biochemical pActivity 4.28
- CYP2C19 (cytochrome P450 family 2 subfamily C member 19): biochemical pActivity 4.6
- CYP2C8 (cytochrome P450 family 2 subfamily C member 8): biochemical pActivity 4.85
- CYP2C9 (cytochrome P450 family 2 subfamily C member 9): biochemical pActivity 4.66
- CYP2D6 (cytochrome P450 family 2 subfamily D member 6 (gene/pseudogene)): biochemical pActivity 4.82
- CYP3A4 (cytochrome P450 family 3 subfamily A member 4): biochemical pActivity 4.31
- KCNH2 (potassium voltage-gated channel subfamily H member 2): biochemical pActivity 5.26

Compound: APINOCALTAMIDE
